Organism: Homo sapiens
Source: ChEA3 tissue library, pancreas
Content: genes co-expressed with the factor in samples of this tissue

Co-expressed genes (300):
ENPP3, RPL6P2, PRR27, TPM3P8, LIX1, CHRNA6, RP11-294C11.7, PRR9, SDAD1P4, RP11-294C11.11, RP11-810K23.10, CSN1S2AP, NF1P1, RP11-810K23.9, OR4N3P, ZKSCAN7P1, CSN2, MUCL1, TCAP, DNAH9, ANKRD26P3, IGHVIII-20-2, UCP1, RP11-546M4.1, AC136352.3,
IQCH, CCN3, ATP5PDP2, RP11-1037D22.1, PAGE4, TMEM114, KRTAP6-2, STATH, DKK4, OR4N4, NF1P2, APCDD1, NKD1, HRH3, OR11J5P, SYT6, TMEM132C, RP11-545E8.1, CTC-447K7.1, STARD3, RP11-185J20.2, RBFOX1, AC171558.1, RP11-82O2.2, GNAL,
FGF3, CA4, SMPX, ASNSP6, SLC45A2, RPS10P21, ZAP70, RGS13, RP11-413N13.1, CTB-95D12.1, ERC2, RP11-1036F1.1, ATP5PBP5, OR7E101P, TTLL7, UBE2V1P11, CTD-2233C11.3, SLC26A10P, NF1P9, PLCZ1, SELENBP1, RP11-144C9.1, OR11K1P, RP4-718P11.1, ITGA8,
NDFIP1P1, HPS4, KCNJ5, RP11-290L7.3, ODAM, HSPA12A, OLFM3, C11orf98P1, RP11-495P10.4, KRTAP21-1, ANP32BP3, CYP51A1P3, KRTAP6-3, CDK15, POLN, XIRP2, ANKRD20A11P, AC136896.2, DKK3, NFAM1, TWIST2, CLDN5, AXIN2, KRTAP22-2, RIMS3,
RP11-200A13.3, LSAMP, TRHDE, RP11-378I6.2, MTND5P40, NBPF20, TRDJ4, TATDN2P3, CRYGN, DEFB136, PGBDF, GPR15, C20orf204, KCNA10, RP11-928F19.3, WNT16, RASL11B, SGCG, ZNF663P, GATA1, PRSS56, CACNA2D3, RP11-315O8.1, GRIK4, NTM,
TBXT, HEPN1, RP11-665E10.3, CHCHD4P2, LEF1, TTC29, JHY, CTD-2218K11.3, AGXT2, SCML1, COLGALT2, RP11-288H12.3, AR, RP11-1236K1.11, ADRB3, FLT3LG, ROBO3, CPNE6, DMRT2, RP11-75N20.2, TMEFF2, ANKFN1, GRIA1, ARMC5, RP11-11L12.2,
GAL3ST4, COL6A4P2, JAM2, ST8SIA2, RP4-655L22.5, OSBPL6, CASS4, PNMT, ENO1P2, ACAN, ASPNAT, RPSAP6, AC005178.1, LRRIQ3, RPL13AP23, RP1-95L4.3, HYI, PKD2L1, LRCOL1, RP11-626K17.5, RP11-528M18.3, RPS26P13, MPPED2, RP11-627D16.2, PRKCZ,
CSNK2A3, TRAJ58, RANP8, RBM20, CYP4F29P, AC092421.1, GPX5, RHOT1P2, EEF1B2P1, MYH7B, RP11-380G5.3, RPL23AP91, GAS2L2, CHRNB3, RPL17P1, DNAAF6, CTBP2P8, RP11-697E2.12, LAMP5, SETP21, ZNF962P, TPT1P5, NTNG2, CTC-523E23.10, DCHS2,
PDE2A, CXADRP2, CEP112, RP11-428I12.1, GLB1L3, HMGB1P16, LINGO1, RPL12P48, PHB1P7, AC004754.3, WDR86, RP4-675G8.3, MANSC4, EIF4E2P2, SHOX2, RP11-814E24.1, AP000567.27, RPL7P40, NKAIN2, RP11-278C7.1, HMGB1P29, RP1-8B22.2, RPL12P11, APBA2, EDDM3A,
RP11-357G3.2, AC020983.5, RP11-93M12.1, KREMEN1, MTND1P16, CPT1C, RP11-360D2.2, OR13D1, TRGVB, GARIN6, LARP7P2, SALL4P5, KRTAP13-1, RP11-163O19.16, CTD-2552B11.3, PUDPP3, RP1-90J20.14, RP11-312B18.1, RP5-1068H6.1, KRTAP23-1, RP11-3J11.1, OSTCP6, TAF13P2, HSD17B7P1, RP11-812D23.1,
OR6C76, RP11-534P19.1, RP11-208G20.3, RP11-337C18.4, RARRES2P8, PHB1P20, ACTN2, RP11-972P1.8, CACNA1S, CTD-2272G21.3, RP11-11M20.2, CH17-38B12.4, RP11-5P18.3, OR5BE1P, TXNDC8, RP3-323K23.3, SPAG11B, AC245015.1, PRR13P3, C16orf46, CTC-429C10.7, DDX4, HEY1, RP11-556O9.3, VN1R107P,
RP11-478C1.8, AC015922.7, NECAP1P2, MTND6P6, PES1P2, HOXC4, CCNJP2, FMR1NB, RP11-684B2.3, RP11-757C15.4, REEP1, CLCP2, CIMAP1C, MIX23P1, MCCD1P2, RP11-532F6.2, TSSK1B, AL049758.2, AC087392.1, RERGL, GABRG3, SUCLA2P3, PHB1P1, RP3-399J4.2, CTB-113I20.1

Transcription factor: BSX (brain specific homeobox)
